Organism: Mus musculus
Source: miEAA, GO Annotations indirect mature

microRNAs (10):
mmu-miR-329-3p, mmu-miR-342-3p, mmu-miR-362-3p, mmu-miR-377-3p, mmu-miR-466f-3p, mmu-miR-466i-3p, mmu-miR-466q, mmu-miR-467f, mmu-miR-669c-3p, mmu-miR-7001-3p

microRNA set: positive regulation of transcription from RNA polymerase II promoter in response to acidic pH (GO:0061402)
